GO term: N-acetylglucosamine catabolic process
Species: Escherichia coli K-12
Database: Gene Ontology annotations
Description: The chemical reactions and pathways resulting in the breakdown of N-acetylglucosamine. The D isomer is a common structural unit of glycoproteins in plants, bacteria and animals; it is often the terminal sugar of an oligosaccharide group of a glycoprotein.
Identifier: GO:0006046
Synonyms: N-acetylglucosamine breakdown; N-acetylglucosamine catabolism; N-acetylglucosamine degradation
Parent terms: is a N-acetylglucosamine metabolic process; is a glucosamine-containing compound catabolic process
Aspect: biological process
Evidence codes: IBA biological aspect of ancestor; IDA direct assay; IMP mutant phenotype

Genes annotated directly (4):
- agaI (putative deaminase AgaI): involved in, IBA
- nagA (N-acetylglucosamine-6-phosphate deacetylase): acts upstream of or within, IMP PMID:4591481 | involved in, IDA PMID:16630633; IDA PMID:17567047; IDA PMID:17567048; IDA PMID:4861885; 2 more
- nagB (glucosamine-6-phosphate deaminase): acts upstream of or within, IMP PMID:4563983 | involved in, IBA
- yieK (putative glucosamine-6-phosphate deaminase YieK): involved in, IBA
